secondary pigment cell
Drosophila melanogaster, FlyBase phenotype annotations (phenotypic class, or the anatomical structure affected)

Interommatidial pigment cell that lies between the edges of adjacent ommatidia. It contains the red screening pigment pteridine, as well as ommochrome granules. Together with tertiary pigment cells, it secretes the lens between the facets.

Identifier: FBbt:00004232
Parent terms: is a pigment cell; is a interommatidial cell
Child terms with annotated genes: secondary pigment cell pigment granule (4)

Genes whose perturbation gives this phenotype (52):
- ago (archipelago): ago<3> (ectopic, somatic clone) PMID:11565033
- alph (alphabet): alph<S-331> (increased number) PMID:16600208
- aos (argos): aos<hs.PF> (heat sensitive) PMID:7925030
- arr (arrow): arr<2> (somatic clone) PMID:16914498
- Cbl (Cbl proto-oncogene): Cbl<K26> (somatic clone) PMID:18197257
- Chc (Clathrin heavy chain): Chc<4> PMID:19027066; Chc<4> (pupal stage) PMID:19027066
- cln (clown): cln<SF3-2> (ectopic) PMID:10747059
- crb (crumbs): crb<S87-2> (somatic clone) PMID:11850625; crb<11A22> (somatic clone) PMID:11850625
- Cyt-c-d (Cytochrome c distal): Cyt-c-d<EP2305> PMID:16906130; Cyt-c-d<Ex-6C> PMID:16906130; Cyt-c-d<Z21091> PMID:16906130; 2 more
- DCTN1-p150 (Dynactin 1, p150 subunit): DCTN1-p150<Gl-1> PMID:9108366
- Delta (delta): Delta<RF> (heat sensitive) PMID:7619731; Delta<6B> (heat sensitive) PMID:7619731
- dpp (decapentaplegic): dpp<e90> (pupal stage P7, heat sensitive) PMID:17428827
- dsh (dishevelled): dsh<3> (somatic clone) PMID:16914498
- E(rst)B203: E(rst)B203<B203> PMID:10978286; E(rst)B203<B203> (ectopic) PMID:10978286
- E(rst)B50: E(rst)B50<B189> (ectopic) PMID:10978286
- E(rst)B94 (E(rst)B94): E(rst)B94<B94> (ectopic) PMID:10978286
- E(rst)D61: E(rst)D61<H111> (ectopic) PMID:10978286
- E(rst)H74: E(rst)H74<H74> (ectopic) PMID:10978286
- E(rst)K166 (E(rst)K166): E(rst)K166<K166> (ectopic) PMID:10978286
- E(sina)4 (Enhancer of seven in absentia 4): E(sina)4<K5> PMID:7972125
- esg (escargot): esg<G66> (somatic clone) PMID:16914498
- gl (glass): gl<60j> PMID:12417651
- Hsp83 (Heat shock protein 83): Hsp83<H3> PMID:7972125
- lace (lace): lace<k05305> PMID:10490662; lace<2> PMID:10490662
- lz (lozenge): lz<ts1> (heat sensitive) PMID:15879554
- Mad (Mothers against dpp): Mad<12> (pupal stage P7, somatic clone) PMID:17428827
- Mod(rst)E188: Mod(rst)E188<E188> (ectopic) PMID:10978286
- Mod(rst)K35: Mod(rst)K35<K35> (ectopic) PMID:10978286
- msk (moleskin): msk<5> (somatic clone) PMID:17110483
- mys (myospheroid): mys<1> (P-stage, cell autonomous, somatic clone) PMID:39226305
- Myt1 (Myt1): Myt1<GMR.PP> PMID:12072468
- N (Notch): N<fa-g> PMID:2792755; N<FLN.UAS> PMID:19027066; N<l1N-ts1> PMID:2792755; 2 more
- Nhe2 (Na[+]/H[+] hydrogen exchanger 2): Nhe2<null> PMID:25793441
- nmo (nemo): nmo<P1> PMID:8033204; nmo<adk1> (ectopic) PMID:12385750; nmo<adk2> (ectopic) PMID:12385750
- Nos (Nitric oxide synthase): Nos<4.GMR.Tag:FLAG> PMID:15256486
- pyd (polychaetoid): pyd<hs.PT> PMID:18423436
- Rap1 (Rap1 GTPase): Rap1<R-1> PMID:1934069
- Ras85D (Ras oncogene at 85D): Ras85D<V12.hs> (precursor) PMID:9584131; Ras85D<V12.hs> (heat sensitive) PMID:10200472
- RasGAP1 (Ras GTPase activating protein 1): RasGAP1<mip-w+> PMID:1610563
- rg (rugose): rg<p5> PMID:12072466
- Rho1 (Rho1): Rho1<GMR.PH> PMID:7835340; Rho1<GMR.PH> PMID:11744702
- rst (roughest): rst<D>; rst<D> PMID:12782271
- shi (shibire): shi<1> (ectopic) PMID:10704384
- Sod1 (Superoxide dismutase 1): Sod1<n1> PMID:7567977
- Su(rst)B188 (Su(rst)B188): Su(rst)B188<B188> (ectopic) PMID:10978286
- Su(rst)B52: Su(rst)B52<B52> (ectopic) PMID:10978286
- Su(rst)C134: Su(rst)C134<C134> (ectopic) PMID:10978286
- Su(rst)C94: Su(rst)C94<C94> (ectopic) PMID:10978286
- Su(rst)E290: Su(rst)E290<E290> (ectopic) PMID:10978286
- tkv (thickveins): tkv<8> (pupal stage P7, somatic clone) PMID:17428827; tkv<4> (pupal stage P7, somatic clone) PMID:17428827
- Vang (Van Gogh): Vang<stbm-6> PMID:9463361
- wg (wingless): wg<hs.2sev> PMID:9986731

Further genes annotated to more specific terms (4):
rb, Rab32, ca, cm
